Factor: DIDO1 (death inducer-obliterator 1)
Organism: Homo sapiens
Source: ChIP-Atlas target genes
Method: ChIP-seq peaks within 1 kb of the transcription start site, averaged over public experiments; at most 1,000 genes are listed

Genes ranked by mean peak score (1000):
IFTAP, NUP214, ALKBH3, SMG7, AP1G1, GTF2H4, CCDC86, UFD1, CDC45, UTP20, WDR83OS, WDR83, TOP3B, SUPT7L, SLC4A1AP, NDUFS3, KBTBD4, TRUB2, COQ4, RRP15, TCFL5, WASHC2C, GID8, DIDO1, NUF2,
NOL8, CENPP, MTBP, MRPL13, PPIL2, TBCK, AIMP1, NDUFAB1, TRIAP1, MAPKAPK5, SFSWAP, PUS10, PEX13, ZNF165, RPS7, POLR3F, DZANK1, SMG8, NUDT5, CDC123, BRPF1, SLC25A53, TNPO3, PIH1D2, NKAPD1,
UBE3B, NR1H3, ACP2, NSA2, GFM2, RBM28, TSLIG2, COX16, CCAR2, STX16, ZNF408, ARHGAP1, ITGB3BP, EFCAB7, IFT56, SENP1, PFKM, PAK1IP1, C6orf52, UQCC6, GTPBP3, RBBP5, PAXBP1, SCYL3, USP30,
KRR1, CSTF2T, NUP107, DMAP1, PSME3, SSBP1, POLR2J3, NMNAT1, LZIC, NDUFB3, HYCC2, ZNF561, RAD51AP1, FERRY3, REXO4, PEX3, ADAT2, SUPV3L1, STX18, ISY1-RAB43, ISY1, EIF2D, LDAH, PPP1R12B, SF3A3,
LARS2, DYNC2I2, PRR3, NAT10, WASHC2A, TM9SF4, GOLGA3, TBL3, RBM42, TRDMT1, SNRPE, ZNF268, BMS1, MRPL44, VPS50, HEPACAM2, EDC3, TFPT, PRPF31, NCDN, KIAA0319L, TSN, COMMD9, ANAPC5, ZKSCAN4,
MRPS31, MRPL40, HIRA, TRMT61B, SEC22B, WDR46, PFDN6, YJU2, CDK5RAP1, TACO1, TRIP4, MKRN3, RPS20, PRPSAP1, SLC35B1, PEF1, RPS26, VPS13B, KLHL20, SPATC1L, SPATA2, ZNF335, KIF15, KIAA1143, GUF1,
CCDC59, SNRPF, PPIL1, DDX18, NUDCD3, CACYBP, NOP16, HIGD2A, AAR2, RPF2, RBSN, VPS33A, EIF1AD, BANF1, CLN3, RPS14, LSG1, HNRNPA0, TMEM208, FBXL9P, FAM149B1, ECD, POLR3B, MRPS18C, HELQ,
WDR24, C17orf75, MRPL21, IGHMBP2, PEAK1, HMG20A, GTF3C5, DPAGT1, TTC4, MRPS33, NOL7, FBXO8, CEP44, COMMD2, ZC3HC1, MED23, INTS12, GSTCD, MRPL53, ZNF23, SMG5, ZMPSTE24, GTF2H2C_2, DNAJB12, LZTR1,
NDUFB7, NUP155, MTMR9, ZNF292, DUS2, DDX28, MTOR, MRPL27, EME1, TMEM101, GNL1, MRPL1, NXT2, BRF2, MRPL39, KAT5, GPATCH3, HUS1, CCDC124, PRAME, MED15, WDPCP, MDH1, ZNF26, HNRNPA1L2,
GTF2H2, BLOC1S1, NVL, WDR36, MRPS15, NME1-NME2, NME1, POLR3A, KPTN, ADAR, LAS1L, CACTIN, TMEM41A, MIGA1, ALG10B, ARL1, UTP3, PSMB5, BROX, AIDA, SSNA1, SLX9, BPGM, ANAPC2, TMEM242,
HERPUD2, FANCD2, RBL1, DCAF10, NDUFC2-KCTD14, NDUFC2, USP16, ZSCAN9, RNF121, LOC100133315, COA6, ARMC8, SUGCT, MPLKIP, RTEL1, CPEB4, ZNF391, RTTN, TUT1, CLPTM1, TMEM222, LYRM4, FARS2, ENDOV, MAGOH,
GTF3C3, BCL2L2-PABPN1, BCL2L2, MRPL33, GABPA, DHX40, ATP5PF, SLC35A3, KRIT1, ANKIB1, ALG10, SMAP2, MITD1, NUCKS1, DHDDS, AP3S2, NOC4L, LSM5, DDX51, CCDC97, MRPL48, CFAP298-TCP10L, CFAP298, TMEM128, POC1B-GALNT4,
MCRS1, CFAP410, API5, THAP7, GATB, ABCF2, OXNAD1, DPH3, TTC1, TRMT2A, TAMM41, RANBP1, ZDHHC6, VTI1A, MRPL55, FABP6, NDUFAF1, GTF2H2C, BNIP1, SNRNP35, LTA4H, ZNF614, U2SURP, MAP3K7, VPS41,
RPIA, AQR, GALK2, COPS2, UQCC4, RPL37, CWC25, TMEM248, NDUFS7, ZSCAN22, UBE2I, MICU1, PDE12, LTN1, MTRF1, CCDC146, HIKESHI, TSLIG3B, EFTUD2, DNAAF19, MTFR2, C19orf53, UMPS, NCAM2, NAGPA,
SLC24A1, SF3B5, PRRG2, NOSIP, INTS14, BRIX1, CSTF1, AURKA, SEC13, ZBTB17, WASHC5, RTN4IP1, QRSL1, NSMCE2, KLHL12, SIRT4, PPIP5K2, GIN1, TRAF6, RAG1, CCDC174, POLR2K, MRPL16, NKAP, NAF1,
COPS7B, GBA1, EXOC2, ZBTB40, COQ3, RPF1, VPS52, RPS18, MRPL20, SLC39A9, ERH, SEC11A, NUP54, YIPF2, TIMM29, SNAP47, JMJD4, OPLAH, PSMC5, FTSJ3, WDR70, CPPED1, AURKAIP1, SNRPC, RAD18,
ABT1, ZBTB6, ZNF576, IRGQ, GTF2H3, EIF2B1, RIF1, ZNF501, EMC4, ACCS, ABCF1, RANBP6, OPA1, MTIF2, PRPF6, PPIL4, CEP162, MNAT1, SF3B6, RPTOR, MRPS28, FAM228B, LRRC47, SMN2, SMN1,
PSMC3, DARS2, CENPL, ZBTB45, ATG101, CGGBP1, C3orf38, TEFM, KCTD5, VMAC, UBE4A, NDUFA11, XAB2, UBL5, C12orf43, SELENOH, KLHL18, KIF9, HPS5, GTF2H1, TATDN3, NSL1, MED20, BYSL, GPR137,
YIPF5, KCTD16, TMEM167B, INO80B, PPIG, PREPL, CAMKMT, QTRT2, CCDC191, TNPO2, VMA12, POLDIP2, LMAN2, PALB2, MFAP3, FAM114A2, DCTN5, TMEM69, ADPRS, PARL, COPS4, TMEM258, PPP1R37, FEN1, PNO1,
LAMTOR5, GTPBP10, ZWILCH, UBE2Q1, RPL4, MRPL45, ITFG2, DDOST, DNTTIP2, YAE1, AGK, TIMM23, PPIH, UQCC1, ZNF721, PIGG, DDX49, COPE, NUP205, TSLIG1, RBBP4, NDC80, METTL4, DCP1A, ZSCAN12,
CSTPP1, AP2B1, C6orf89, ZSCAN25, RUVBL1, CYREN, ZNF426, SRFBP1, EMC2, THAP1, EXO1, CARD8, TBC1D19, SECISBP2L, TIMM21, FBXO15, ERLIN2, EIF4A2, ZNF524, SREK1IP1, FIZ1, CWC27, TRMT44, MRM3, GLOD4,
ZNG1E, ZNG1C, ACOX3, TAF11, UBB, TAF1A, MRTO4, KCTD9, EMC1, CDCA2, TPGS1, MEIG1, KDM5C, EXD2, C1D, ZNF484, TSC1, PRPF40A, NOL12, GFI1B, ARL6IP6, TMEM109, MTERF1, HEATR1, UMAD1,
UBQLN1, TTI1, TIMM22, RPRD1B, MPHOSPH10, MCEE, TBP, SUPT6H, SDF2, PSMB1, PNPLA4, CCNC, MRPL4, FBXL18, IFT38, AHCYL2, TMEM18, IMP4, VMA22, CALCOCO1, THOC1, ADPGK, KLHDC10, ZBED8L, TOR1AIP1,
PHAX, TIGD6, NUDT9, HMGXB3, GABPB2, KIF20A, BRD8, MRPS10, BDP1, IFT70A, MBTPS2, GFM1, FCF1, AREL1, SPACA6, COPS8, BORCS7, TBC1D15, RBM8A, LAPTM4A, ZNF791, ZNF490, RWDD1, MED24, INKA2,
DDX20, ZNF394, LRRFIP2, FRA10AC1, NOP14, GRK4, CTDP1, UBAP2, NUFIP1, GPALPP1, DSTYK, EIF3F, WFDC3, TMED10, DNTTIP1, AASDH, ZNF205, PEMT, STOML2, EXOC1, BBS1, TOX4, RAB2B, POLR2J, SUMF1,
SAMTOR, PRPF18, PAFAH2, MDN1, HACD2, SCRN3, METTL6, EAF1, CIRSR, SPHK2, RPL18, PITHD1, FEM1A, STAM2, CCNI, SUPT16H, MUL1, CCZ1B, TAF1C, MRPL37, CYB5R5, MMACHC, CCDC163, ZCCHC4, HAGH,
FAHD1, COMMD1, RIMOC1, TMCO1, LUC7L2, FMC1-LUC7L2, TM2D3, RBM19, MRPS23, MIA3, ZGRF1, VIPAS39, RBM48, PEX1, LARP7, AHSA1, PPP4R3B, ZNG1F, RLF, INTS7, GTF2B, DTL, ATP6V1H, INTS2, IDH3B,
UFC1, AOPEP, SLMAP, BBS10, MAN2C1, ZNF570, ZNF569, GAR1, RPL6, PTPN11, NFKBIL1, MED18, KAT7, ATP6V1G2, PSMF1, NSUN6, HEXA, TPR, ODR4, HNRNPH2, GOLGB1, HDAC8, TRAPPC4, RPS25, USPL1,
HMGB1, CRY1, ZMAT2, VPS45, TXNL4B, SLF1, NOL10, KIAA0825, DHX38, VIRMA, SRSF11, PSMB7, LRRC40, KDM5A, DDX23, CCDC77, SCNM1, LYSMD1, HEMK1, ZSCAN21, PARG, EYA3, WTAP, SOD2, PMPCB,
PARPBP, NUP37, ALG14, TOMM5, NME7, CWF19L1, BLZF1, WDR11, TMEM230, SPRING1, RNFT2, TAF9, SMARCE1, SEM1, RAD17, AK6, EIF2B5, DOHH, METTL18, ECSIT, FIRRM, ZCCHC24, LTV1, KDM4D, CWC15,
POLR1H, TVP23B, TPRKB, ATF7-NPFF, ATF7, SCAND1, NDUFB6, ATAD2, ZSCAN26, ZNF425, ZNF398, SLC25A32, PGGT1B, NUP153, DDX41, DCAF13, PLEKHM3, ZNF212, WDR13, PSMB2, POMZP3, CCT4, MRPL42, BOD1L1, ZNF223,
NDUFA2, IK, SPRYD4, DNAJC30, BUD23, ZNF846, MTF2, ACBD6, MRPL54, APBA3, SIKE1, PINX1, FNTB, FAM135A, CYP51A1, CLPB, C16orf46, MTLN, ZFP91, CDK11A, PCYT1A, SRD5A1, CDKAL1, AP5Z1, TWNK,
MRPL43, ZNF622, UBA5, ANAPC10, ACAD11, ABCE1, SRP19, RTRAF, TTC17, NGDN, NELFA, MMUT, GARS1, CENPQ, ZSWIM8, TTC31, SZT2, SEPSECS, MED8, MED28, MCAT, EIF3G, CCDC142, ANXA2, TRMT10A,
TAF3, RFXANK, MTTP, BORCS8, PPP5D1P, EIF2B3, CALM3, TRMU, SLC35A5, ATG3, WDR53, VAMP4, RRS1, FBXO45, FAM156B, FAM156A, ZNF35, HACL1, BTD, ACAD9, ZNHIT6, ADSS2, ZNF596, TMEM184C, SLC25A51,
NUP133, NRBF2, CDK11B, BAZ1B, TRIM44, OAZ3, MRPL9, COMMD4, ANAPC15, RPL26L1, NRAS, BABAM1, TSFM, SRP54, ZNF565, ZNF146, SURF6, COX7A2, ASAH2B, SP2, SIRT6, CCNG2, C18orf21, ANKRD24, STRIP1,
ROMO1, POLE3, NFS1, CDK12, C9orf43, FRS2, TRIM23, TRAPPC13, SHLD3, SETD1A, RBM45, MED27, IPO11, ANKHD1-EIF4EBP3, ANKHD1, WDR75, MIS18A, ADO, ZNF502, SNX11, MCTS1, ZNRD2, TRMT1, CCNT1, ATG4C,
PRADC1, EXOSC5, CXXC1, CCT7, BCKDHA, DFFA, ZNF785, SNRPB2, MLEC, GORAB, GPATCH4, FAM227B, DTWD1, SKIC3, MTPN, LUZP6, EHMT1, ARSK, FAM133B, SLC35A1, PWP1, UBC, NEK2, EIF2S1, ATP6V1D,
SUGP1, MAU2, MAP2K1, CDK7, COA1, YARS1, STK11IP, SNIP1, S100PBP, FDX2, SCP2, COQ7, ARFGEF2, MORN2, FASTKD2, DUS3L, DHX57, ZSCAN30, RIN3, UCHL5, RO60, NPHP1, LRPPRC, FLAD1, ERCC5,
PHB1, WDR62, THAP8, PRKRIP1, PIN4, DYNC1I2, BLOC1S5, BANP, TOMM6, SAP30BP, RECQL5, SH2B1, SDHAF3, PRKCSH, ODAD3, ABCB8, VCPIP1, PCNX3, MAP3K11, C8orf44-SGK3, ALG1, ZNF444, STK36, RNF25, INVS,
ERP44, ATAD3B, RIOK1, PES1, GEMIN6, FBXW2, CAGE1, SDHD, WDR4, PUM3, ZNF805, ZNF497, THUMPD3, SPNS1, PEX26, METTL13, CIAO3, PRRC2C, DDX21, CDK5RAP2, TUFM, RARS1, IPPK, CCT8, BET1
